Cell type: Antigen-presenting cell, Brain
Species: Homo sapiens
Database: CellMarker 2.0
Cell Ontology: CL:0000145
Papers: Identification of three tumor antigens and immune subtypes for mRNA vaccine development in diffuse glioma. Theranostics 2021 (PMID 34815785)
Tissue: Brain
Condition: normal

Marker genes (3):
- CD86 (CD86 molecule): experiment (PMID 34815785)
- CD80 (CD80 molecule): experiment (PMID 34815785)
- CD40 (CD40 molecule): experiment (PMID 34815785)
